spicule muscle
Caenorhabditis elegans, Alliance of Genome Resources curated wild-type expression

specialized musle type of the male spicule.

Identifier: WBbt:0006911
Parent terms: is a non-striated muscle; is a body muscle cell; part of copulatory spicule
Child terms with annotated genes: spicule protractor muscle (24); spicule retractor muscle (19)

Genes expressed here (2):
- sorb-1 (SH3 domain-containing protein;Sorbin and SH3 domain-containing protein 1 homolog): (Nematoda Life Stage, in situ reporter) PMID:28978740
- etr-1 (RRM domain-containing protein): (Nematoda Life Stage, in situ reporter) PMID:21611156

Further genes annotated to more specific terms (24):
tni-3, unc-103, unc-43, plc-3, flp-13, egl-8, lev-11, acr-16, egl-2, itr-1, unc-45, ace-1, gar-3, unc-63, unc-38, smp-1, F25H8.16, egl-5, unc-29, Y39B6A.9, unc-53, plx-1, unc-55, gsa-1
